Meesmann corneal dystrophy
Homo sapiens, GenCC gene-disease validity submissions

Identifier: MONDO:0007379

Genes (2):
- KRT12 (keratin 12): supportive (autosomal dominant, Orphanet) PMID:9171831
- KRT3 (keratin 3): supportive (autosomal dominant, Orphanet) PMID:9171831
